# Lung_not_cancer_Lockstone10_123genes

Organism: Homo sapiens
Source: GeneSigDB
Tissue: Lung not cancer
Study organism: Human
Platform: Affy HuGene 1_0 st v1
Source paper: PMID 20194811, SuppTable11

SuppTable 1. Full list of genes found differentially expressed between the two groups of patients with p<0.01 (Bayesian moderated t-test). FC refers to fold change as of the average normalised-intensity for that gene in N-SL group compared to P-F group.

Genes (108):
- ACP2 (acid phosphatase 2, lysosomal)
- ADHFE1 (alcohol dehydrogenase iron containing 1)
- AHI1 (Abelson helper integration site 1)
- AKIRIN2 (akirin 2)
- AMPD2 (adenosine monophosphate deaminase 2)
- ANPEP (alanyl aminopeptidase, membrane)
- ASPHD2 (aspartate beta-hydroxylase domain containing 2)
- ATOSB (atos homolog B)
- C5AR1 (complement C5a receptor 1)
- CALHM6 (calcium homeostasis modulator family member 6)
- CCM2 (CCM2 scaffold protein)
- CDC42BPA (CDC42 binding protein kinase alpha)
- CMTM7 (CKLF like MARVEL transmembrane domain containing 7)
- COTL1 (coactosin like F-actin binding protein 1)
- CSF1R (colony stimulating factor 1 receptor)
- CSK (C-terminal Src kinase)
- CTSZ (cathepsin Z)
- CXCL16 (C-X-C motif chemokine ligand 16)
- CXCL2 (C-X-C motif chemokine ligand 2)
- CYBC1 (cytochrome b-245 chaperone 1)
- CYSLTR2 (cysteinyl leukotriene receptor 2)
- DOK1 (docking protein 1)
- DPY19L2P1 (DPY19L2 pseudogene 1)
- E2F3 (E2F transcription factor 3)
- EGR2 (early growth response 2)
- ETHE1 (ETHE1 persulfide dioxygenase)
- FAM111B (FAM111 trypsin like peptidase B)
- FERMT3 (FERM domain containing kindlin 3)
- FGD2 (FYVE, RhoGEF and PH domain containing 2)
- FMNL1 (formin like 1)
- FYB1 (FYN binding protein 1)
- G6PD (glucose-6-phosphate dehydrogenase)
- GPR132 (G protein-coupled receptor 132)
- GPR18 (G protein-coupled receptor 18)
- GPR68 (G protein-coupled receptor 68)
- GRK6 (G protein-coupled receptor kinase 6)
- H3C2 (H3 clustered histone 2)
- HCLS1 (hematopoietic cell-specific Lyn substrate 1)
- HLA-DRB9 (major histocompatibility complex, class II, DR beta 9 (pseudogene))
- HMOX1 (heme oxygenase 1)
- ICAM3 (intercellular adhesion molecule 3)
- IFITM1 (interferon induced transmembrane protein 1)
- IL12RB1 (interleukin 12 receptor subunit beta 1)
- IL1R2 (interleukin 1 receptor type 2)
- IRF8 (interferon regulatory factor 8)
- JAK3 (Janus kinase 3)
- JPT1 (Jupiter microtubule associated homolog 1)
- KCNAB2 (potassium voltage-gated channel subfamily A regulatory beta subunit 2)
- KCTD5 (potassium channel tetramerization domain containing 5)
- LGALS9 (galectin 9)
- LSP1 (lymphocyte specific protein 1)
- LY96 (lymphocyte antigen 96)
- MAD2L2 (mitotic arrest deficient 2 like 2)
- MAGEA5P (MAGE family member A5, pseudogene)
- MAN2B1 (mannosidase alpha class 2B member 1)
- MCM5 (minichromosome maintenance complex component 5)
- MGAT1 (alpha-1,3-mannosyl-glycoprotein 2-beta-N-acetylglucosaminyltransferase)
- MKI67 (marker of proliferation Ki-67)
- MMP25 (matrix metallopeptidase 25)
- MTHFD2 (methylenetetrahydrofolate dehydrogenase (NADP+ dependent) 2, methenyltetrahydrofolate cyclohydrolase)
- MTURN (maturin, neural progenitor differentiation regulator homolog)
- MYD88 (MYD88 innate immune signal transduction adaptor)
- MYO1F (myosin IF)
- NCF1 (neutrophil cytosolic factor 1)
- NCF4 (neutrophil cytosolic factor 4)
- NFAM1 (NFAT activating protein with ITAM motif 1)
- NFE2L3 (NFE2 like bZIP transcription factor 3)
- OAS3 (2'-5'-oligoadenylate synthetase 3)
- OR2A7 (olfactory receptor family 2 subfamily A member 7)
- PI4K2A (phosphatidylinositol 4-kinase type 2 alpha)
- PIK3CD (phosphatidylinositol-4,5-bisphosphate 3-kinase catalytic subunit delta)
- PILRA (paired immunoglobin like type 2 receptor alpha)
- PIM1 (Pim-1 proto-oncogene, serine/threonine kinase)
- PLBD2 (phospholipase B domain containing 2)
- PLD3 (phospholipase D family member 3)
- PLK3 (polo like kinase 3)
- PRKAB2 (protein kinase AMP-activated non-catalytic subunit beta 2)
- PRR11 (proline rich 11)
- PTAFR (platelet activating factor receptor)
- PTPN6 (protein tyrosine phosphatase non-receptor type 6)
- PYCARD (PYD and CARD domain containing)
- RHBDF2 (rhomboid 5 homolog 2)
- RHOG (ras homolog family member G)
- RNASE6 (ribonuclease A family member 6)
- SECTM1 (secreted and transmembrane 1)
- SERPINE1 (serpin family E member 1)
- SLC15A3 (solute carrier family 15 member 3)
- SLC2A6 (solute carrier family 2 member 6)
- SNX20 (sorting nexin 20)
- SOCS3 (suppressor of cytokine signaling 3)
- SOX5 (SRY-box transcription factor 5)
- SPI1 (Spi-1 proto-oncogene)
- SRXN1 (sulfiredoxin 1)
- STAT5A (signal transducer and activator of transcription 5A)
- STK17B (serine/threonine kinase 17b)
- SYK (spleen associated tyrosine kinase)
- TAGAP (T cell activation RhoGTPase activating protein)
- TAP1 (transporter 1, ATP binding cassette subfamily B member)
- TBC1D9 (TBC1 domain family member 9)
- TCIRG1 (T cell immune regulator 1, ATPase H+ transporting V0 subunit a3)
- TNF (tumor necrosis factor)
- TNFAIP2 (TNF alpha induced protein 2)
- TTLL7 (tubulin tyrosine ligase like 7)
- TTYH3 (tweety family member 3)
- WAS (WASP actin nucleation promoting factor)
- XCL1 (X-C motif chemokine ligand 1)
- ZDHHC18 (zDHHC palmitoyltransferase 18)
- ZNF507 (zinc finger protein 507)
